# presumptive embryonic/larval peripheral nervous system

Organism: Drosophila melanogaster
Source: Alliance of Genome Resources curated wild-type expression

The sum of all the structures in the embryo that will develop into the embryonic/larval peripheral nervous system.

Genes expressed here (144):
- sNPF-R (short neuropeptide F receptor): (embryonic stage 17, RNA in situ) PMID:12887405; (embryonic stage 16, RNA in situ) PMID:12887405
- ss (spineless): (embryonic stage 15, RNA in situ) PMID:9573046; (embryonic stage 16, RNA in situ) PMID:9573046; 9 more
- msi (musashi): (embryonic stage, in situ reporter) PMID:8043282
- scrib (scribble): (embryonic stage 16, immunohistochemistry) PMID:11578873; (embryonic stage 15, immunohistochemistry) PMID:11578873
- Dll (Distal-less): (embryonic stage, in situ reporter)
- Nrt (Neurotactin): (embryonic stage, immunohistochemistry) PMID:2100266; (embryonic stage, protein expression) PMID:9491984; 1 more
- Mcr (Macroglobulin complement-related): (embryonic stage, transcript expression)
- ac (achaete): (embryonic stage, RNA in situ) PMID:8458326
- Mnt (Mnt): (embryonic stage 16, immunohistochemistry) PMID:16055719; (dorsal closure stage, immunohistochemistry) PMID:16055719; 5 more
- Poxn (Pox neuro): (embryonic stage, immunohistochemistry) PMID:2573516; (embryonic stage, RNA in situ) PMID:2573516; 1 more
- Sox15 (Sox box protein 15): (embryonic stage 12, RNA in situ) PMID:11731252; (embryonic stage 13, RNA in situ) PMID:11731252
- kek1 (kekkon 1): (embryonic stage 17, in situ reporter) PMID:8812109; (embryonic stage 15, in situ reporter) PMID:8812109; 2 more
- jumu (jumeau): (embryonic stage 12, immunohistochemistry) PMID:10887088; (embryonic stage 13, immunohistochemistry) PMID:10887088
- Ttd14 (TRPL translocation defect 14): (embryonic stage, in situ reporter)
- Syx1A (Syntaxin 1A): (embryonic stage, RNA in situ) PMID:7834751; (embryonic stage, immunohistochemistry) PMID:7834751
- HmgD (High mobility group protein D): (embryonic stage 11, RNA in situ) PMID:8018733; (embryonic stage 12, RNA in situ) PMID:8018733; 3 more
- lola (longitudinals lacking): (embryonic stage, immunohistochemistry) PMID:8050351; (embryonic stage, protein expression) PMID:8050351; 3 more
- chn (charlatan): (embryonic stage, in situ reporter)
- ms(3)98B: (embryonic stage, in situ reporter)
- kek2 (kekkon 2): (embryonic stage, RNA in situ) PMID:8812109
- pdm2 (POU domain protein 2): (embryonic stage 12, RNA in situ) PMID:1685891; (embryonic stage 13, RNA in situ) PMID:1685891; 1 more
- Lim3 (Lim3): (embryonic stage 17, RNA in situ) PMID:9892357; (embryonic stage 15, RNA in situ) PMID:9892357; 5 more
- dar1 (dendritic arbor reduction 1): (embryonic stage 13, immunohistochemistry) PMID:21368042
- Pp2B-14D (Protein phosphatase 2B at 14D): (embryonic stage, RNA in situ) PMID:8849894
- insc (inscuteable): (embryonic stage 12, northern) PMID:9347916; (embryonic stage 10, northern) PMID:9347916; 1 more
- repo (reversed polarity): (embryonic stage, in situ reporter) PMID:7926782; (embryonic stage, immunohistochemistry) PMID:7607085
- lap (like-AP180): (embryonic stage, RNA in situ) PMID:9883738
- dom (domino): (embryonic stage 17, immunohistochemistry) PMID:11262242; (embryonic stage 15, immunohistochemistry) PMID:11262242; 3 more
- Vha68-2 (Vacuolar H[+] ATPase 68 kDa subunit 2): (embryonic stage, in situ reporter)
- Slbp (Stem-loop binding protein): (embryonic stage 13, RT-PCR) PMID:11157774; (embryonic stage 16, RT-PCR) PMID:11157774; 6 more
- l(2)04884 (lethal (2) 04884): (embryonic stage, in situ reporter)
- unc-13 (unc-13): (embryonic stage 15, RNA in situ) PMID:10526334; (embryonic stage 17, RNA in situ) PMID:10526334; 5 more
- btd (buttonhead): (extended germ band stage, RNA in situ) PMID:8892232
- nSyb (neuronal Synaptobrevin): (embryonic stage 15, RNA in situ) PMID:8229205; (embryonic stage 14, RNA in situ) PMID:8229205; 3 more
- tmod (tropomodulin): (dorsal closure stage, RNA in situ) PMID:9550717; (embryonic stage 13, RNA in situ) PMID:9550717; 5 more
- arm (armadillo): (embryonic stage, immunohistochemistry) PMID:9635189; (embryonic stage 15, immunohistochemistry) PMID:9635189
- nrm (neuromusculin): (embryonic stage 11, RNA in situ) PMID:8398154; (embryonic stage 9, RNA in situ) PMID:8398154; 3 more
- Pka-C1 (Protein kinase, cAMP-dependent, catalytic subunit 1): (embryonic stage, in situ reporter)
- pros (prospero): (embryonic stage, in situ reporter) PMID:1673362; (embryonic stage, RNA in situ) PMID:1673362
- nub (nubbin): (embryonic stage, RNA in situ) PMID:1881906; (embryonic stage 13, RNA in situ) PMID:1685891; 1 more
- nvy (nervy): (embryonic stage 13, RNA in situ) PMID:7498738; (embryonic stage 11, RNA in situ) PMID:7498738; 9 more
- corn (cornetto): (embryonic stage 12, immunohistochemistry) PMID:11707517; (embryonic stage 13, immunohistochemistry) PMID:11707517
- gro (groucho): (embryonic stage, RNA in situ) PMID:8516287
- Orct (Organic cation transporter): (embryonic stage, in situ reporter)
- sktl (skittles): (embryonic stage 11, RNA in situ) PMID:9832529; (embryonic stage 13, RNA in situ) PMID:9832529; 1 more
- run (runt): (dorsal closure stage, immunohistochemistry) PMID:2249771; (embryonic stage 12, immunohistochemistry) PMID:2249771; 6 more
- l(2)00064 (lethal (2) 00064): (embryonic stage, in situ reporter)
- l(2)01482 (lethal (2) 01482): (early extended germ band stage, in situ reporter); (extended germ band stage, in situ reporter); 12 more
- Antp (Antennapedia): (embryonic stage 16, immunohistochemistry) PMID:3093083; (embryonic stage 14, immunohistochemistry) PMID:3093083; 3 more
- Hey (Hairy/E(spl)-related with YRPW motif): (embryonic stage 11, RNA in situ) PMID:20040486; (embryonic stage 12, immunohistochemistry) PMID:20040486; 2 more
- brat (brain tumor): (embryonic stage 16, RNA in situ) PMID:10949924; (embryonic stage 15, RNA in situ) PMID:10949924; 5 more
- Oda (Ornithine decarboxylase antizyme): (embryonic stage 12, northern) PMID:8878684
- dmGlut (Dietary and metabolic glutamate transporter): (embryonic stage, in situ reporter)
- l(2)03105: (embryonic stage, in situ reporter)
- ppk (pickpocket): (embryonic stage 17, RT-PCR) PMID:9600094
- axo (axotactin): (embryonic stage, immunohistochemistry) PMID:10037607
- sna (snail): (embryonic stage 10, RNA in situ) PMID:1879366; (embryonic stage 13, RNA in situ) PMID:8119127; 3 more
- ds (dachsous): (embryonic stage, in situ reporter)
- Nacalpha (Nascent polypeptide associated complex protein alpha subunit): (embryonic stage, in situ reporter)
- E(spl)m6-BFM (Enhancer of split m6, Bearded family member): (embryonic stage, RNA in situ) PMID:10072784
- igl (igloo): (embryonic stage 15, northern) PMID:7925024; (embryonic stage 17, northern) PMID:7925024; 1 more
- l(2)07129: (embryonic stage, in situ reporter)
- spg (sponge): (embryonic stage 11, RNA in situ) PMID:21283588
- sens (senseless): (embryonic stage 12, immunohistochemistry) PMID:10975525; (embryonic stage 13, immunohistochemistry) PMID:10975525; 7 more
- shot (short stop): (embryonic stage 16, RNA in situ) PMID:10648715; (embryonic stage 14, RNA in situ) PMID:10648715; 3 more
- p120ctn (p120 catenin): (embryonic stage, immunohistochemistry) PMID:12551951
- AP-2alpha (Adaptor Protein complex 2, alpha subunit): (embryonic stage 17, western) PMID:9285813; (embryonic stage 15, western) PMID:9285813; 3 more
- Tom (Twin of m4): (embryonic stage 14, RNA in situ) PMID:11044604
- kay (kayak): (embryonic stage 15, northern) PMID:2116361
- vvl (ventral veins lacking): (embryonic stage 11, RNA in situ) PMID:1680380
- nrv1 (nervana 1): (embryonic stage, western) PMID:7540667
- Cbp53E (Calbindin 53E): (embryonic stage 15, immunohistochemistry) PMID:8478695; (embryonic stage 16, RNA in situ) PMID:8478695; 4 more
- bsk (basket): (embryonic stage 14, RNA in situ) PMID:8946916; (embryonic stage 10, RNA in situ) PMID:8946916; 13 more
- bi (bifid): (embryonic stage 13, RNA in situ) PMID:8325232; (embryonic stage 14, RNA in situ) PMID:8325232; 1 more
- tipE (temperature-induced paralytic E): (embryonic stage, RNA in situ) PMID:7553842
- amon (amontillado): (embryonic stage 17, northern) PMID:10436051
- loco (locomotion defects): (embryonic stage, RNA in situ) PMID:10079238
- CycE (Cyclin E): (embryonic stage, in situ reporter)
- Fas1 (Fasciclin 1): (embryonic stage 14, immunohistochemistry) PMID:1638985; (embryonic stage 14, RNA in situ) PMID:1638985; 8 more
- sc (scute): (embryonic stage, protein expression) PMID:7600969; (embryonic stage, RNA in situ) PMID:8458326
- ph-d (polyhomeotic distal): (embryonic stage 13, immunohistochemistry) PMID:28305949; (embryonic stage 12, immunohistochemistry) PMID:28305949; 1 more
- CycA (Cyclin A): (embryonic stage, in situ reporter) PMID:9409832
- Amph (Amphiphysin): (embryonic stage 17, RNA in situ) PMID:10607911
- tgo (tango): (embryonic stage 15, immunohistochemistry) PMID:10433921; (embryonic stage 15, RNA in situ) PMID:10433921
- kis (kismet): (embryonic stage, in situ reporter)
- peb (pebbled): (embryonic stage 15, immunohistochemistry) PMID:9187140; (embryonic stage 12, immunohistochemistry) PMID:9187140; 6 more
- fd96Ca (forkhead domain 96Ca): (embryonic stage, RNA in situ) PMID:1356269
- trn (tartan): (embryonic stage 9, northern) PMID:8253267; (embryonic stage 16, northern) PMID:8253267; 13 more
- Dr (Drop): (embryonic stage 16, northern) PMID:8887329; (dorsal closure stage, northern) PMID:8887329; 6 more
- l(1)sc (lethal of scute): (embryonic stage, RNA in situ) PMID:3607875
- NetB (Netrin-B): (embryonic stage, immunohistochemistry) PMID:8780646
- tap (target of Poxn): (embryonic stage, RNA in situ) PMID:9210583
- Hr38 (Hormone receptor-like in 38): (embryonic stage, in situ reporter)
- dock (dreadlocks): (embryonic stage, in situ reporter)
- dnd (dead end): (embryonic stage 14, immunohistochemistry) PMID:17919535; (embryonic stage 17, immunohistochemistry) PMID:17919535; 3 more
- dpp (decapentaplegic): (embryonic stage, in situ reporter)
- ph-p (polyhomeotic proximal): (embryonic stage 12, immunohistochemistry) PMID:28305949; (embryonic stage 11, immunohistochemistry) PMID:28305949; 1 more
- spdo (sanpodo): (embryonic stage, RNA in situ) PMID:12919675
- 18w (18 wheeler): (embryonic stage, in situ reporter)
- l(2)00297 (lethal (2) 00297): (embryonic stage, in situ reporter)
- Actbeta (Activin-beta): (embryonic stage, RNA in situ) PMID:10446278
- tsh (teashirt): (embryonic stage, in situ reporter) PMID:1846092
- Su(H) (Suppressor of Hairless): (embryonic stage, western) PMID:8674407
- l(2)10481: (embryonic stage, in situ reporter)
- Dg (Dystroglycan): (embryonic stage 15, immunohistochemistry) PMID:17215867; (embryonic stage 13, immunohistochemistry) PMID:17215867; 2 more
- gcm (glial cells missing): (embryonic stage, immunohistochemistry) PMID:7553843; (embryonic stage 10, RNA in situ) PMID:9356176; 2 more
- fd96Cb (forkhead domain 96Cb): (embryonic stage, RNA in situ) PMID:1356269
- Delta (delta): (embryonic stage 11, RNA in situ) PMID:2128477; (embryonic stage 17, RNA in situ) PMID:2128477; 7 more
- Ror (Ror): (embryonic stage, RNA in situ) PMID:8394009
- ham (hamlet): (embryonic stage 14, immunohistochemistry) PMID:12193790; (embryonic stage 14, RNA in situ) PMID:12193790; 8 more
- lilli (lilliputian): (embryonic stage, in situ reporter)
- klg (klingon): (embryonic stage 14, RNA in situ) PMID:9043060; (embryonic stage 12, RNA in situ) PMID:9043060; 5 more
- Rop (Ras opposite): (embryonic stage, RNA in situ) PMID:8404533
- Baldspot (baldspot): (embryonic stage 14, RNA in situ) PMID:17666430; (embryonic stage 15, RNA in situ) PMID:17666430; 1 more
- spi (spitz): (embryonic stage, in situ reporter)
- Frq1 (Frequenin 1): (embryonic stage, immunohistochemistry) PMID:8101711
- tau (tau): (embryonic stage 15, immunohistochemistry) PMID:11578871; (embryonic stage 17, immunohistochemistry) PMID:11578871; 1 more
- stg (string): (embryonic stage, in situ reporter); (embryonic stage, in situ reporter) PMID:9409832; 1 more
- ase (asense): (dorsal closure stage, transcript expression) PMID:2461300; (embryonic stage 15, transcript expression) PMID:2461300; 7 more
- Sp1 (Sp1): (embryonic stage, RNA in situ) PMID:10559487
- 14-3-3epsilon (14-3-3epsilon): (embryonic stage, immunohistochemistry) PMID:10330502
- crb (crumbs): (embryonic stage, protein expression) PMID:2344615
- Fas2 (Fasciclin 2): (embryonic stage 15, in situ reporter) PMID:2509189
- thr (three rows): (extended germ band stage, RNA in situ) PMID:8305737
- dap (dacapo): (embryonic stage 14, immunohistochemistry) PMID:11025208; (embryonic stage 14, RNA in situ) PMID:11025208; 5 more
- alpha-Cat (alpha Catenin): (embryonic stage 16, immunohistochemistry) PMID:8501118
- Liprin-alpha (Liprin-alpha): (embryonic stage, RNA in situ) PMID:11931739
- Nrg (Neuroglian): (embryonic stage 11, immunohistochemistry) PMID:1693086; (embryonic stage 13, immunohistochemistry) PMID:1693086; 7 more
- ewg (erect wing): (embryonic stage, western) PMID:8388540
- onecut (onecut): (embryonic stage 16, immunohistochemistry) PMID:11025207; (embryonic stage 17, immunohistochemistry) PMID:11025207; 1 more
- l(3)90DEa (lethal (3) 90DEa): (embryonic stage 15, in situ reporter) PMID:2558049
- Rab2 (Rab2): (embryonic stage 15, northern) PMID:9197407; (embryonic stage 14, northern) PMID:9197407
- cpo (couch potato): (embryonic stage, RNA in situ) PMID:1427076; (embryonic stage 17, in situ reporter) PMID:2558050; 9 more
- Mcm2 (Minichromosome maintenance 2): (embryonic stage, RNA in situ) PMID:7622035
- Ank2 (Ankyrin 2): (embryonic stage 13, RNA in situ) PMID:10844021; (embryonic stage 15, immunohistochemistry) PMID:10844021; 9 more
- fax (failed axon connections): (embryonic stage, RNA in situ) PMID:8647396
- RapGAP1 (Rap GTPase activating protein 1): (embryonic stage 14, immunohistochemistry) PMID:9356476; (embryonic stage 13, immunohistochemistry) PMID:9356476; 3 more
- nrv2 (nervana 2): (embryonic stage, western) PMID:7540667
- homer (homer): (dorsal closure stage, RNA in situ) PMID:11784787; (embryonic stage 12, RNA in situ) PMID:11784787; 5 more
- dmt (dalmatian): (embryonic stage 13, RNA in situ) PMID:11102367; (embryonic stage 17, RNA in situ) PMID:11102367; 6 more
- Sema1a (Semaphorin 1a): (embryonic stage, transcript expression) PMID:8269517
- Syt1 (Synaptotagmin 1): (embryonic stage 15, RNA in situ) PMID:8269841; (embryonic stage 15, RNA in situ) PMID:8229205; 7 more
- Ret (Ret oncogene): (embryonic stage 15, RNA in situ) PMID:26053861; (embryonic stage 13, RNA in situ) PMID:8199050
- cato (cousin of atonal): (embryonic stage 10, RNA in situ) PMID:10772796; (embryonic stage 13, RNA in situ) PMID:10772796; 3 more

Further genes annotated to more specific terms (266):
acj6 Act5C Agps alpha-Spec AnxB10 ap Aplip1 ara Atat Atet ato B-H1 B-H2 babos bero BicD Bili Blimp-1 boly bowl bru3 brwl Bug22 Cad74A Cam
CanB caup CenG1A CG10064 CG10413 CG10702 CG10804 CG10958 CG11041 CG11275 CG1136 CG11426 CG12869 CG12911 CG13043 CG13203 CG13305 CG13318 CG13362 CG13532 CG13643 CG13893 CG13928 CG14042 CG14186
CG14253 CG14762 CG14866 CG14868 CG14883 CG14968 CG15097 CG15544 CG16789 CG16798 CG16984 CG17124 CG17549 CG17572 CG17724 CG18675 CG1910 CG2150 CG2818 CG30116 CG30271 CG3085 CG31036 CG31088 CG31676
CG3184 CG31872 CG3191 CG32006 CG32037 CG32052 CG32137 CG32354 CG3257 CG33178 CG3618 CG3703 CG4133 CG43066 CG43394 CG45075 CG45105 CG45263 CG5196 CG5359 CG5435 CG5446 CG5455 CG5966 CG6329
CG6569 CG6765 CG6847 CG6980 CG8303 CG8568 CG9008 CG9135 CG9717 chas ChAT chinmo ChT comm comm2 comt Cp110 Cph Cpr12A Cpr62Bb CRMP ct Ctns Cyp6a13 cyr
Dap160 dco DCX-EMAP Desat1 Dgk dila Dnaaf4 Dnaaf5 Dnaaf6 dpn dpr1 dpr12 Dus2 Dyrk2 e E(spl)m2-BFM E(spl)mbeta-HLH E5 Efhc1.2 Esp Ets65A eyg eys Flo1 fng
for ft FucT6 Galphaq Gapdh1 Gbeta13F Gbeta5 Gcat Gdi geminin Gfrl Gsc GstD1 gt Hs3st-A Hsp67Bc Hsp83 ihog ImpE2 ImpL2 inaE Ir25a Ir93a jef Jupiter
kat-60L1 Klc Klp61F Klp67A Klp68D kn knrl Kr Kr-h1 kraken ktub l(3)neo38 lbl lbm link Lkr loqs lov Meltrin mid mir-279 mira mspo Msr-110 Myo61F
Naam nAChRbeta3 Ndae1 nerfin-1 ninaC nmo nompA nrv3 NtR nudC nw nyo Octbeta1R Optix Phk-3 Pif1A pnt pot Pxn qtc Rab3 rau Reg-5 Rfx rho
Rsph3 ru salm santa-maria sca Scgalpha scrt Sema5c sgl shg sick Skel slow slp1 sosie SP555 spir stan sti Sulf1 Swim Syt4 Tektin-A Tektin-C Tmtc3
toc toe tok TP53INP Traf4 Tsp42Ea Tsp42Ef TTLL5 twi twz Ude ush wg Wnt4 yellow-b Zn72D

Identifier: FBbt:00001134
Parent terms: is a presumptive embryonic/larval system; part of presumptive embryonic/larval nervous system
Child terms with annotated genes: peripheral nervous system precursor cluster (20); embryonic sensory system (290)
